# MP_ABNORMAL_OVARY_PHYSIOLOGY

Organism: Mus musculus
Source: MSigDB 2026.2.Mm, Mammalian Phenotype Ontology

any functional anomaly of the ovarian follicle for the production of female germ cells or the endocrine cells for the production of estrogen and progesterone

Members (64):
Uchl1 Foxl2 Ptgfr Sun1 Fzd4 Cpeb3 Gm2044 Zswim7 Tet1 Clpp Inha Prkaa1 Cyp19a1 Nr1h3 Crybb2 Tmco1 Csf1 Bmi1 Npc1 Gnrh1 Mcm9 Gclm Ahr Kif18a Irs2
Nfe2l2 Gsx1 Aqp8 Nr2c2 Ghr Fshr Rspo1 Hsf2 Lhx8 Gja1 Ankrd31 Aire Il33 Meiob Ptgs2 Relb Gata4 Sohlh2 Figla Ntrk2 Esr1 Cyp7b1 Arid4a Efna5 Spidr
Atr Abhd2 Edn2 Taf4b Fanca Tbpl2 Nos3 Chst8 Swsap1 Lhcgr Grem2 Wt1 Cebpb Fhl2

Exact source: MP:0003507
